Transcription factor: Scx (scleraxis scleraxis bHLH transcription factor)
Species: Mus musculus
Database: DoRothEA, low-confidence levels D and E
Confidence scale: A (highest, curated) to E (lowest, predicted from motifs or co-expression)

Confidence E, positive mode of regulation (288):
2310033P09Rik, Abcb7, Abcb8, Abhd17a, Acap3, Ache, Adamts13, Adamts7, Adck5, Adgrb2, Agap3, Ager, Ajm1, Amh, Ankrd13b, Ankrd13d, Ankrd54, Anks3, Antkmt, Aopep, Aox1, Arfgap1, Arhgap33, Arhgap39, Arvcf,
Asic3, Atat1, Atg4b, Atp5f1d, Atxn7l2, Bcar1, Bglap, Bglap2, Bglap3, Bicra, Blcap, Bop1, Brf1, Bricd5, Btbd2, Btbd6, Capn10, Ccdc74a, Ccdc78, Cdc34, Cdc34b, Cdk2ap2, Cenpt, Cep131, Chpf,
Chrna10, Chtf18, Cimip2c, Cited4, Clasrp, Cldn9, Clpx, Cnksr1, Col9a2, Coq4, Crip1, Ctbp1, Ctu1, Cxxc1, D1Pas1, Dapk3, Ddx3x, Dennd6b, Dgat1, Dhx34, Dmpk, Dok7, Dpp7, Dtx3, Dus1l,
Dvl1, Dxo, Efemp2, Ehd1, Eif3a, Eme2, Eno3, Eps8l2, Erap1, Faap100, Fam193b, Fam234a, Fam89b, Fastk, Fastkd2, Fbrsl1, Fbxl6, Fhad1, Foxo6, Gak, Gas2l1, Gdi1, Ghr, Glul, Gnb3,
Gpsm1, Grin3b, Guk1, Haghl, Haus5, Hbp1, Hcfc1r1, Hcn3, Hdac10, Hdac6, Hes6, Hgfac, Hmg20b, Hras, Hsf1, Hsf4, Hspa1a, Hspa1b, Idua, Ift43, Inpp5e, Inpp5j, Ints11, Irf3, Itpr2,
Kcnj14, Kcns3, Kctd13, Kifc2, Kifc3, Klc1, Klc2, Klhl35, Kmt5c, Lcat, Ldlrap1, Lgals1, Lime1, Lin7b, Loxl1, Lrrc75b, Ltbp3, Mamdc4, Maoa, Map2k2, Map3k10, Mbd3, Mcrip1, Mcrip2, Mef2b,
Meltf, Metrn, Mettl26, Mfsd12, Mib2, Miga2, Mmadhc, Mmp23, Mmut, Mroh1, Mta1, Mus81, Mxd3, Mzf1, Mzt2, Naa10, Nat14, Ndufa11, Ndufa13, Ndufaf8, Nenf, Nme3, Npdc1, Npepl1, Nr2f6,
Nrip1, Nsmf, P3h3, P3h4, Pabpc1, Pacs2, Pcbp4, Pde4c, Pdia2, Pdlim7, Phpt1, Pidd1, Pkd1, Plec, Plekhh3, Plekhj1, Plekhn1, Plxna1, Plxna3, Pmepa1, Pofut2, Pomt1, Ppfia4, Ppp1r12c, Ppp1r14b,
Ppp1r16a, Ppp1r37, Ppp2r3d, Ppp2r5b, Prr14, Prr36, Prss50, Ptov1, Qtrt1, Rabac1, Rabep2, Rac3, Raly, Rasl10a, Rassf1, Rbck1, Rce1, Recql4, Rex1bd, Rfng, Rgs11, Rhbdf1, Rhbdl1, Rhot2, Rhpn1,
Ring1, Rnase10, Rnf141, Rnf215, Rusc1, Sema3b, Sfi1, Sgsm3, Shisa8, Sigirr, Sirt6, Slc22a17, Slc22a7, Slc39a13, Slc5a2, Smg9, Sox15, Srp72, Srpk3, Ssbp4, Stx1a, Stx4a, Taf10, Tbcd, Tbcel,
Tedc1, Tgfbr3l, Thop1, Timm13, Tle5, Tmem120b, Tmem145, Tmem175, Tmem184b, Tmem86b, Tnfrsf25, Tnk2, Trabd, Traf2, Trp53i13, Tsen54, Ttll3, Tyk2, U2af2, Uckl1, Ufl1, Vamp7, Vegfb, Vps9d1, Wdr90,
Xrn2, Yif1b, Yjefn3, Yju2b, Zbtb46, Zbtb48, Zdhhc8, Zfp511, Zfp575, Zfp579, Zfp692, Zglp1, Zmynd19
